Organism: Homo sapiens
Source: Harmonizome dataset COMPARTMENTS Curated Protein Localization Evidence Scores
Set type: cellular component
Association: protein-cellular component associations by integrating evidence from manual literature curation
Measurement: association by literature curation

Genes (2):
- SUPT5H (SPT5 homolog, DSIF elongation factor subunit)
- SUPT4H1 (SPT4 homolog, DSIF elongation factor subunit)

Gene set: dsif complex
A heterodimeric protein complex formed of Spt4 and Spt5 proteins which is expressed in eukaryotes from yeast to man. DSIF is an inhibitory elongation factor that promotes RNA polymerase II transcriptional pausing, but can also stimulate transcriptional elongation under certain conditions, and may play a role in RNA processing via its physical association with mRNA capping enzymes. (Gene Ontology, GO_0032044)
